GO term: protein localization to cell surface
Species: Sus scrofa
Database: Gene Ontology annotations
Description: A process in which a protein is transported to, or maintained in, a location within the external part of the cell wall and/or plasma membrane.
Identifier: GO:0034394
Synonyms: protein localisation at cell surface; protein localization at cell surface
Parent terms: is a intracellular protein localization
Aspect: biological process
Evidence codes: IBA biological aspect of ancestor; IEA electronic annotation

Genes annotated directly (3):
- GGA2 (golgi associated, gamma adaptin ear containing, ARF binding protein 2): involved in, IBA; IEA
- GGA3 (golgi associated, gamma adaptin ear containing, ARF binding protein 3): involved in, IBA; IEA
- RIC3 (RIC3 acetylcholine receptor chaperone): involved in, IBA

Genes annotated directly: involved in, IEA (11):
- FGF7 (fibroblast growth factor 7)
- EMP2 (epithelial membrane protein 2)
- VCL (vinculin)
- CTNNB1 (catenin beta 1)
- PLAUR (plasminogen activator, urokinase receptor)
- FGF10 (fibroblast growth factor 10)
- USP4 (ubiquitin specific peptidase 4)
- JAM3 (junctional adhesion molecule 3)
- ARF6 (ADP ribosylation factor 6)
- VPS54 (VPS54 subunit of GARP complex)
- PTPRU (protein tyrosine phosphatase receptor type U)
